microRNA set: NUP35
Species: Homo sapiens
Database: miEAA, miRTarBase mature

microRNAs (30):
hsa-let-7b-5p hsa-miR-106b-5p hsa-miR-1205 hsa-miR-17-5p hsa-miR-1909-3p hsa-miR-20a-5p hsa-miR-20b-5p hsa-miR-3925-3p hsa-miR-4270 hsa-miR-4441 hsa-miR-4477a hsa-miR-4712-5p hsa-miR-4793-3p hsa-miR-485-5p hsa-miR-5007-5p hsa-miR-505-5p hsa-miR-508-5p hsa-miR-519d-3p hsa-miR-6132 hsa-miR-6508-5p hsa-miR-6722-3p hsa-miR-6754-5p hsa-miR-6827-5p hsa-miR-6836-5p hsa-miR-6868-3p
hsa-miR-6884-5p hsa-miR-770-5p hsa-miR-7703 hsa-miR-8067 hsa-miR-93-5p
